Transcription factor: SKI (SKI proto-oncogene)
Species: Homo sapiens
Database: ChEA3 tissue library, retina
Content: genes co-expressed with the factor in samples of this tissue

Co-expressed genes (300):
TTYH3, AKT1S1, RNPEPL1, CYB5R3, TGFB1, ABCC1, SLC38A12, CDC42EP1, ANKRD52, HPS1, ABL1, PPARD, RELA, SHB, NHSL3, RAVER1, MARVELD1, TP53I3, DAG1, TNS3, CNN2, TMEM214, SLC35C1, LRP10, NCKAP5L,
SELENON, BCL9L, ZNF628, KIF1C, SF3A2, NEK6, DAP, INF2, SEPTIN9, LMF2, TMEM256-PLSCR3, SH3GL1, INPPL1, SCAF1, BCAR1, MCU, PIK3R2, PTPN1, RAB5C, SLC12A4, CRAT, CHST14, TM9SF1, GGN, FZD2,
MAPKAPK2, RFX1, ARHGDIA, SURF4, SLC25A1, RAB34, KDELR2, NME4, ZNF503, NCOR2, AGRN, MXRA8, ELOVL1, UNC93B1, CAPN1, MED15, PTPN23, SCAMP2, XKR8, LOXL1, NTN4, SF3B4, SLC16A13, SLC9A1, MAN2B1,
MOSPD3, NECTIN2, CERS2, CASTOR1, SHKBP1, ANXA11, PLPPR2, SIX5, CTSD, ZNF579, FGD1, GALNT10, MGAT4B, PTTG1IP, RHBDF1, ZBTB42, BCKDK, LEPROT, RNPEP, EHD2, HDAC10, NACC1, ATG2A, ERCC2, SYDE1,
PRRC2A, ARAP1, PCNX3, HOMER3, ERBB2, SEMA3C, SETD1A, ZFAND3, PRKCSH, ANXA5, PLXNB2, ZYX, NFIX, CD164, SNX33, PCBP1, CCDC61, PML, WBP1L, DCTD, MVP, RRBP1, SORBS3, GLIS2, MAPK7,
GNB2, FAM234A, EHD1, SLC67A1, GIT1, FHL3, EFEMP2, C1QTNF12, ARF4, POFUT2, PCGF2, SDF4, ARHGAP17, DUSP7, B3GNT9, ENTREP3, ARHGAP23, PDGFC, CTDSP1, TBC1D2B, MAN2B2, COPG1, CNOT12, SEC14L1, DPAGT1,
TMEM184B, CBLN3, ORAI3, LIMK1, CANT1, TMEM150A, SUFU, MMP14, PDGFRB, PGAP6, GBA1, FOXP4, MBOAT7, TMEM185B, FAH, VAMP3, TRAF7, AC018755.16, CHST3, EIF4G1, NACC2, LATS2, DDOST, PLXNB3, NAGS,
TLN1, ANTXR1, LRFN3, ARHGAP1, CPTP, RNF224, TP53, PIGT, F2R, ABRACL, GNA11, DMRTA1, CREB3L2, PLEKHA2, SMPD1, SERPINH1, NADK, CSNK1D, HECTD3, SYMPK, MXD4, IL17RC, CHPF2, BAK1, BCR,
TGFBR2, ABCD1, CD276, GFUS, ZNF575, PIEZO1, TMUB1, PCDHGB5, SCARF2, TOR4A, EFNA4, FZD6, TNFRSF1A, TAX1BP3, ATP6V1G3, GNAI2, SCAMP4, GNG5, COMT, DGKQ, PRKD2, RP11-565P22.6, TKT, PARP4, DNASE1L1,
ZDHHC16, WIZ, RP11-295K3.1, EPHB4, TSPO, CMTM7, SSH3, COPZ2, AGPAT2, ILK, FOXD1, GPX8, HDLBP, RAB32, ZDHHC8, SH3BP4, SEC61A1, LTBR, PPP6R1, SLC10A3, UNC45A, RWDD2B, MAP3K11, UBAC2, LDLR,
ZMPSTE24, PARP3, MAP3K6, STRN4, BTN3A3, C1RL, CELSR1, CSF1, LIPA, PGLS, C11orf68, ZC3H3, MROH1, IPO4, TRIOBP, HSPB1, MBD3, TMEM102, PPIB, MVB12A, SLC35E4, SLC75A1, C11orf24, TMEM115, LAPTM4A,
CERCAM, TADA3, TBC1D13, GSTT2B, PLEC, CRTAP, GYS1, PTPA, BMP4, NINJ1, PRR12, PXDN, PCDHGB7, KIAA2013, BRI3, VASN, TRAM2, CIC, WWTR1, MAMSTR, RNF26, B3GALT6, FUCA2, SAMD4B, STX4
